# Frontotemporal Lobar Degeneration

Organism: Homo sapiens
Source: DisGeNET, curated associations
Class: Mental or Behavioral Dysfunction

Associated genes (7):
- GRN (granulin precursor): score 0.40; CTD; 1 papers
- TARDBP (TAR DNA binding protein): score 0.40; CTD; 2 papers
- CHMP2B (charged multivesicular body protein 2B): score 0.40; CTD; 1 papers
- TMEM106B (transmembrane protein 106B): score 0.40; CTD; 1 papers
- C9orf72 (C9orf72-SMCR8 complex subunit): score 0.40; CTD; 1 papers
- SIGMAR1 (sigma receptor chaperone 1): score 0.33; CTD; 1 papers
- TBK1 (TANK binding kinase 1): score 0.31; GENOMICS_ENGLAND; 2 papers

UMLS: C0751072
